# dna-directed rna polymerase ii, core complex

Organism: Homo sapiens
Source: Harmonizome dataset GO Cellular Component Annotations 2015
Set type: cellular component

RNA polymerase II, one of three nuclear DNA-directed RNA polymerases found in all eukaryotes, is a multisubunit complex; typically it produces mRNAs, snoRNAs, and some of the snRNAs. Two large subunits comprise the most conserved portion including the catalytic site and share similarity with other eukaryotic and bacterial multisubunit RNA polymerases. The largest subunit of RNA polymerase II contains an essential carboxyl-terminal domain (CTD) composed of a variable number of heptapeptide repeats (YSPTSPS). The remainder of the complex is composed of smaller subunits (generally ten or more), some of which are also found in RNA polymerases I and III. Although the core is competent to mediate ribonucleic acid synthesis, it requires additional factors to select the appropriate template. (Gene Ontology, GO_0005665)

Genes (16):
POLR2D, POLR2I, POLR2C, POLR2J, URI1, POLR2L, PPARGC1A, POLR2K, CHD6, POLR2H, POLR2A, ZNF768, POLR2E, POLR2G, POLR2F, POLR2B

Link: http://amigo.geneontology.org/amigo/term/GO:0005665
